# spr-1 (REST corepressor spr-1)

Organism: Caenorhabditis elegans
Source: GTRD 18.06
Method: at least one ChIP-seq meta-cluster of the factor in the promoter, -1000 to +100 bp from the transcription start site

Bound genes (183):
21ur-13751, AH9.7, alg-5, anr-20, apb-1, atad-3, B0334.12, bop-1, C06A1.9, C14A11.9, C34C12.8, C41C4.11, C41C4.15, C41C4.9, C46C2.12, C51F7.3, C51F7.4, cap-2, cct-1, cdc-48.1, ceh-38, chst-1, cids-2, cmtr-1, cnk-1,
cox-5A, cyc-2.1, dnj-13, drr-2, ears-2, eel-1, egg-5, ekl-4, F09E5.9, F13H8.2, F16A11.13, F26F4.14, F31F7.5, F31F7.6, F32D8.13, F32E10.10, F44E5.4, F44E5.5, F44E7.17, F44E7.4, F46B6.15, F54D5.18, F54D5.22, F54D5.9, F54E7.10,
F54E7.11, F56F3.10, F56F3.11, fbxb-58, fbxb-85, fust-1, gmps-1, gpap-1, hat-1, hex-3, his-37, his-67, his-68, hsr-9, ifet-1, ins-39, ints-4, K01G5.10, K07D4.2, K08F11.7, K11H12.12, K11H12.13, K11H12.8, kbp-4, larp-1,
lin-53, lin-66, lin-9, linc-78, M02F4.t1, M02F4.t2, M03C11.3, malt-1, mans-3, mdt-19, metl-1, mig-5, mir-354, mir-4936, mog-4, mrck-1, mtcu-2, nduf-9, ngat-1, nhl-2, nra-2, nrde-2, ntl-11, par-2, pck-2,
phip-1, plrg-1, pqbp-1.2, puf-9, R06C1.4, R12C12.13, R12C12.6, R12E2.18, rab-18, ran-5, rpa-2, rpb-11, rpl-11.2, rpl-15, rpl-18A, rpl-3, rpl-35, rpl-37A, rpl-7A, rps-12, rps-19, rps-20, rps-24, rps-28, rps-3A,
rsr-1, scc-2, sco-1, scpr-1, sec-61.B, sec-61.G, set-16, set-21, ska-3, sls-2.4, sls-2.8, spe-48, spgt-1, sre-23, srh-16, sri-5, srpa-68, T02E1.9, T03F7.14, T03F7.8, T06C12.16, T19B4.8, T19B4.9, T26A8.6, T27A8.8,
tag-340, tasp-1, tim-1, trap-3, twk-5, uncp-18, vig-1, W01G7.4, W03C9.9, W03F8.4, W06B11.7, W06B11.9, W09C5.12, wip-1, wve-1, Y17G9B.5, Y24D9A.10, Y24D9A.9, Y25C1A.8, Y38F2AR.16, Y39B6A.43, Y39G10AR.24, Y39G10AR.26, Y41D4B.4, Y53F4B.47,
Y62F5A.12, Y74C9A.6, Y75B8A.23, Y75B8A.49, ZK265.10, ZK994.7, ZK994.t2, ztf-7
